negative regulation by host of viral transcription
Homo sapiens, miEAA, miRPathDB GO Biological process mature

microRNAs (8):
hsa-miR-5681b, hsa-miR-125a-5p, hsa-miR-29b-3p, hsa-miR-16-1-3p, hsa-miR-4720-3p, hsa-miR-125b-5p, hsa-let-7g-3p, hsa-miR-4804-3p
